# tRNA(Ile)-lysidine synthase activity

Organism: Arabidopsis thaliana
Source: Gene Ontology annotations
Aspect: molecular function
Evidence codes: IBA biological aspect of ancestor

Catalysis of the reaction: ATP + cytidine(34) in tRNA(Ile2) + L-lysine = AMP + diphosphate + H+ + lysidine(34) in tRNA(Ile2). This modification converts both the codon specificity of tRNA(Ile) from AUG to AUA and its amino acid specificity from methionine to isoleucine.

Genes annotated directly (1):
- RSY3 (Adenine nucleotide alpha hydrolases-like superfamily protein): enables, IBA

Identifier: GO:0032267
Synonyms: tRNA(Ile)-2-lysyl-cytidine synthase activity; tRNA(Ile)-lysidine synthetase activity
Parent terms: is a ligase activity, forming carbon-nitrogen bonds; is a catalytic activity, acting on a tRNA
